# Abcc9 (ATP-binding cassette, sub-family C member 9) (part 2 of 2)

Organism: Mus musculus
Source: TFLink, small- and large-scale evidence

Targets, continued:
Morc3, Morf4l1, Morf4l2, Morn3, Morn4, Mpo, Mpp4, Mppe1, Mpped2, Mpv17l, Mpz, Mpzl3, Mras, Mre11a, Mrgpra6, Mrgprd, Mrgprh, Mrln, Mrnip, Mro, Mroh1, Mroh5, Mroh8, Mrpl13, Mrpl17,
Mrpl21, Mrpl23, Mrpl28, Mrpl32, Mrpl37, Mrpl39, Mrpl4, Mrpl48, Mrpl51, Mrpl54, Mrps12, Mrps18a, Mrps25, Mrps28, Mrps33, Mrps35, Mrps5, Mrtfa, Mrto4, Ms4a20, Ms4a4c, Msc, Msh3, Msh4, Msh5,
Msh6, Msln, Msmb, Msx3, Mt-Cyb, Mta1, Mta3, Mtap, Mtarc2, Mtbp, Mtch2, Mtcl1, Mtcl2, Mtdh, Mterf3, Mtf2, Mtfmt, Mtg1, Mthfd2l, Mthfsd, Mtif3, Mtmr11, Mtmr2, Mtmr3, Mtmr6,
Mtnd1, Mtnd2, Mtnd5, Mtnr1b, Mto1, Mtor, Mtres1, Mtrf1, Mtrf1l, Mtss1, Mtus1, Mtx1, Mtx2, Muc15, Muc4, Muc5ac, Mul1, Mus81, Mxi1, Myg1, Myl1, Myl4, Mylpf, Mymx, Mynn,
Myo10, Myo15a, Myo18b, Myo1b, Myo1c, Myo1g, Myo5a, Myo5b, Myo6, Myog, Myorg, Myot, Myrf, Myt1, Myzap, Mzf1, N4bp2, N4bp2l2, Naa10, Naa15, Naa25, Naa35, Naalad2, Nacad, Nacc1,
Nadk2, Nadsyn1, Nae1, Naf1, Nanos1, Nap1l5, Napa, Nars2, Nat10, Nat8f1, Nat8f4, Nav1, Nav2, Naxd, Nbas, Nbea, Nbeal2, Nbl1, Nbr1, Ncald, Ncam1, Ncan, Ncapd2, Ncaph, Ncaph2,
Nceh1, Ncf1, Ncf4, Nck1, Nckap1, Nckap5, Nckipsd, Ncln, Ncmap, Ncoa5, Ncor2, Ncr1, Ncstn, Ndc80, Ndel1, Ndn, Ndnf, Ndrg3, Ndrg4, Ndst3, Ndst4, Ndufa1, Ndufa12, Ndufa7, Ndufaf1,
Ndufaf6, Ndufb8, Ndufc1, Ndufc2, Ndufs1, Ndufs2, Ndufs4, Ndufv1, Neb, Necap1, Nectin2, Nedd4, Nedd9, Neil1, Neil3, Nek1, Nek10, Nek11, Nek2, Nek5, Nek6, Nelfb, Nelfcd, Nemf, Nemp2,
Neu2, Neu3, Neurl3, Neurl4, Neurod2, Neurod6, Neurog1, Nexmif, Nexn, Nfasc, Nfat5, Nfatc2, Nfatc3, Nfe2l1, Nfia, Nfkbid, Nfkbil1, Nfkbiz, Nfrkb, Nfx1, Nfxl1, Ngf, Ngly1, Nhlh2, Nhlrc4,
Nhsl1, Nif3l1, Nin, Ninl, Nipal1, Nipal3, Nipsnap2, Nisch, Nit1, Nit2, Nkain2, Nktr, Nkx1-1, Nkx2-2, Nkx2-4, Nle1, Nlgn3, Nmd3, Nme7, Nme9, Nmi, Nmral1, Nob1, Noc2l, Nodal,
Nol11, Nol4, Nop14, Nos1ap, Nosip, Notch1, Notch4, Noto, Noxo1, Npas1, Npc2, Npdc1, Npepps, Npffr1, Nphp1, Nphp3, Nphs1, Nphs2, Nploc4, Npm2, Nppc, Npr2, Nprl2, Nprl3, Nptxr,
Npy5r, Npy6r, Nr1h3, Nr1h4, Nr2c2, Nr2e1, Nr2e3, Nr5a1, Nr6a1, Nras, Nrbp1, Nrcam, Nrep, Nrg2, Nrn1, Nrros, Nrsn1, Nrxn1, Nrxn2, Nsa2, Nsd1, Nsd3, Nsg2, Nsmaf, Nsmce3,
Nsmce4a, Nsmf, Nsun2, Nsun3, Ntan1, Ntf3, Ntmt1, Ntn3, Nuak2, Nubpl, Nucb1, Nudcd2, Nudcd3, Nudt1, Nudt15, Nudt19, Nudt4, Nuf2, Nufip1, Nufip2, Numa1, Nup133, Nup160, Nup214, Nup42,
Nup58, Nup85, Nup88, Nusap1, Nutf2, Nvl, Nxpe2, Nxt2, Nyap2, Nynrin, Oacyl, Oaz2, Obi1, Obox6, Oc90, Ocel1, Ociad2, Ocm, Odad1, Odad3, Odaph, Odf1, Odf2, Odf2l, Odf4,
Oga, Ogfod1, Ogg1, Ogt, Oip5, Ola1, Olah, Olfm1, Olig3, Olr1, Oma1, Omt2a, Omt2b, Onecut1, Oog3, Opa1, Oplah, Oprl1, Or10a4, Or10ak14, Or10j27, Or11i1, Or13c7d, Or14c43, Or1af1,
Or1e30, Or1i2, Or2a25, Or2j6, Or2l13, Or2l13b, Or2r2, Or2w6, Or2z2, Or4a47, Or4c110, Or4c116, Or4c126, Or4d1, Or4d11, Or4d2, Or4f15, Or51a42, Or51a6, Or51i2, Or51q1c, Or52b3, Or52e15, Or52e5, Or52n4,
Or5a3, Or5an10, Or5b3, Or5p70, Or6ae1, Or6c35, Or6d13, Or6e1, Or8b37, Or8b46, Or8k21, Or8k3b, Or8s5, Or9g8, Orc1, Orc4, Ormdl1, Osbpl10, Osbpl5, Osbpl7, Osbpl9, Oser1, Osgepl1, Ostm1, Otol1,
Otos, Otud3, Otud6b, Otud7a, Oxld1, Oxr1, P2rx7, P2ry12, P2ry13, P3h1, P3h2, P3h3, P4ha2, Pabpc1l, Pabpc4, Pacsin1, Pacsin3, Paf1, Pafah1b1, Pag1, Pah, Paip1, Pak3, Pakap, Palb2,
Palld, Palm3, Pals2, Pam, Pam16, Pan3, Pank2, Pank3, Pank4, Panx2, Papola, Paqr5, Paqr8, Pard3, Parg, Park7, Parl, Parp11, Parp3, Parp8, Parva, Parvb, Parvg, Pax5, Pax6,
Pax9, Paxbp1, Pbld1, Pbld2, Pbrm1, Pbx4, Pcbd1, Pcbp4, Pcdh1, Pcdh12, Pcdh15, Pcdh19, Pcdh20, Pcdh9, Pcdha10, Pcdhac2, Pcdhb11, Pcdhb14, Pcdhb17, Pcdhb2, Pcdhb6, Pcdhb8, Pcdhb9, Pcdhga12, Pcdhga6,
Pcdhgb2, Pcdhgb6, Pcdhgc3, Pced1b, Pcgf5, Pclo, Pcm1, Pcmtd1, Pcnx1, Pcnx4, Pcsk4, Pcsk9, Pcyt1b, Pdcd10, Pdcd2, Pdcd2l, Pdcd4, Pdcl, Pde3b, Pde4a, Pde4d, Pde4dip, Pde6b, Pde7a, Pde7b,
Pde8a, Pde8b, Pde9a, Pdgfc, Pdgfd, Pdhb, Pdhx, Pdia2, Pdia4, Pdia6, Pdik1l, Pdlim2, Pdlim5, Pdlim7, Pds5a, Pds5b, Pdss2, Pdxdc1, Pdyn, Pdzd2, Pdzd8, Pdzrn3, Pebp4, Peg10, Peli1,
Peli2, Peli3, Pemt, Pepd, Per1, Per2, Pet100, Pex12, Pex13, Pex16, Pex5, Pex7, Pfdn2, Pfkfb2, Pfkfb4, Pfn2, Pgap2, Pgbd1, Pgrmc2, Phactr1, Phactr3, Phax, Phc2, Phf11a, Phf12,
Phf14, Phf20, Phf21a, Phf8, Phip, Phka2, Phkg1, Phkg2, Phldb2, Phospho2, Phtf2, Phxr4, Phyhd1, Phyhip, Phyhipl, Pi4kb, Pick1, Pierce2, Pigk, Pigm, Pign, Pigq, Pigx, Pik3ca, Pik3cd,
Pik3r1, Pik3r2, Pik3r4, Pik3r5, Pilrb1, Pip4k2b, Pip5kl1, Pithd1, Pitpnb, Pitpnc1, Pitpnm1, Pitx2, Pitx3, Pkd1, Pkd1l1, Pkd2, Pkdrej, Pkia, Pklr, Pkn3, Pknox1, Pknox2, Pkp3, Pla2g1b, Pla2g4b,
Pla2g5, Pla2g7, Pla2r1, Plaat5, Plac8, Plagl2, Plat, Plau, Plbd1, Plcb4, Plcg1, Plcg2, Pld3, Plec, Plek, Plekha1, Plekha4, Plekha6, Plekha7, Plekhb2, Plekhf1, Plekhg5, Plekhm2, Plekhm3, Plgrkt,
Plin2, Plod2, Plod3, Plpp1, Plpp5, Plpp7, Plrg1, Plscr3, Plxna2, Plxna3, Plxnb1, Pmm2, Pmp2, Pmvk, Pnck, Pnisr, Pnn, Pno1, Pnpla8, Pnpo, Pnrc1, Poc1a, Podnl1, Podxl2, Pogk,
Poglut1, Pogz, Pold3, Poldip2, Poldip3, Poli, Polq, Polr1c, Polr1f, Polr1h, Polr1has, Polr2a, Polr2b, Polr2h, Polr3c, Polr3e, Polr3gl, Polr3k, Polrmt, Pomc, Pomgnt1, Pop1, Pop4, Popdc2, Postn,
Pot1a, Pou2f1, Pou2f2, Pou3f2, Pou4f1, Pou5f1, Ppcdc, Ppcs, Ppdpf, Ppfia3, Ppil3, Ppip5k1, Ppip5k2, Ppm1h, Ppm1j, Ppm1m, Ppox, Ppp1cc, Ppp1r13b, Ppp1r15a, Ppp1r16a, Ppp1r21, Ppp1r27, Ppp1r3e, Ppp1r42,
Ppp1r9a, Ppp2r1a, Ppp2r2b, Ppp2r2c, Ppp2r3a, Ppp2r3d, Ppp2r5a, Ppp3cb, Ppp3cc, Ppp4r1, Ppp4r3b, Ppt1, Pptc7, Prb1a, Prdm12, Prdm4, Prdx2, Prdx3, Preb, Prep, Prepl, Prim2, Primpol, Prkab1, Prkab2,
Prkacb, Prkag1, Prkag2, Prkar2b, Prkca, Prkcb, Prkce, Prkcq, Prkcsh, Prkcz, Prkd3, Prkdc, Prkg1, Prkn, Prl3c1, Prm1, Prm2, Prmt5, Prmt6, Prmt7, Prmt9, Proca1, Prok1, Prok2, Prorp,
Proser1, Proser2, Proz, Prpf19, Prpf3, Prpf38b, Prpf39, Prpf4, Prpf40a, Prpsap2, Prr12, Prr13, Prr14, Prr15l, Prr16, Prr22, Prr23a1, Prr23a3, Prr33, Prr35, Prrc1, Prrc2b, Prrc2c, Prrg2, Prrg3,
Prrg4, Prrt3, Prrt4, Prss12, Prss27, Prss28, Prss32, Prss33, Prss38, Prss41, Prss42, Prss44, Prss45, Prss47, Prxl2c, Psd2, Psd4, Psenen, Psg19, Psg29, Psma2, Psma3, Psma4, Psmb3, Psmb7,
Psmb9, Psmd11, Psmd13, Psmd3, Psmd6, Psmd8, Psmd9, Psme1, Psme2, Psme4, Psmf1, Psmg3, Pspn, Pstpip1, Ptbp1, Ptbp2, Ptbp3, Ptcd1, Ptch1, Ptch2, Ptdss2, Pten, Ptges, Ptgr2, Ptgs1,
Ptgs2, Ptma, Ptms, Ptp4a1, Ptpa, Ptpdc1, Ptpn1, Ptpn12, Ptpn13, Ptpn14, Ptpn18, Ptpn2, Ptpn21, Ptpn23, Ptpn4, Ptprb, Ptprd, Ptprf, Ptprk, Ptprz1, Pts, Pum2, Pus10, Pvr, Pwwp2a,
Pwwp3a, Pxdn, Pxn, Pxylp1, Qars1, Qdpr, Qki, Qng1, Qrich2, Qsox1, Qsox2, R3hcc1, R3hcc1l, Rab11b, Rab11fip2, Rab13, Rab18, Rab23, Rab27a, Rab3il1, Rab3ip, Rab40c, Rab43, Rab6a, Rab8b,
Rabep1, Rabep2, Rabgap1, Rabl6, Rac2, Rad21l, Rad51, Rad51ap1, Rad51c, Rad51d, Radil, Rae1, Raf1, Ralgapa1, Ralgapa2, Ramac, Ramacl, Ran, Ranbp1, Ranbp3, Rangap1, Rap1gap, Rapgefl1, Rapsn, Rarg,
Rasa2, Rasa3, Rasal1, Rasal2, Rasef, Rasgrp2, Rasl11a, Rassf1, Rassf4, Rb1, Rbbp6, Rbck1, Rbfox3, Rbis, Rbm17, Rbm20, Rbm25, Rbm26, Rbm3, Rbm33, Rbm39, Rbm4, Rbm41, Rbm43, Rbm44,
Rbm46, Rbm47, Rbm48, Rbm6, Rbpj, Rc3h2, Rcbtb1, Rcc1, Rcc1l, Rccd1, Rcn3, Rcor2, Rcsd1, Rdh12, Rdh8, Rdh9, Rdm1, Rec114, Reck, Recql, Recql4, Recql5, Reep3, Reep6, Relb,
Relch, Reln, Relt, Rem1, Ret, Retreg2, Rev1, Rev3l, Rfc1, Rfc3, Rfesd, Rffl, Rfng, Rfpl4, Rft1, Rfx5, Rfx7, Rgl1, Rgp1, Rgs11, Rgs12, Rgs3, Rgs4, Rgs6, Rgs7,
Rgs8, Rhbdd1, Rhbdd2, Rhbdl1, Rhbdl3, Rhcg, Rhoa, Rhobtb1, Rhoq, Rhot1, Rhot2, Ribc1, Rif1, Rigi, Rimbp2, Rimklb, Rims1, Rin2, Rint1, Riok1, Ripor2, Rit2, Rmdn3, Rnaseh1, Rnaseh2b,
Rnasel, Rnd1, Rnf103, Rnf114, Rnf115, Rnf121, Rnf122, Rnf145, Rnf157, Rnf167, Rnf183, Rnf185, Rnf214, Rnf220, Rnf225, Rnf24, Rnf26, Rnf32, Rnf38, Rnf44, Rnf8, Rnft2, Rngtt, Rnpep, Rnpepl1,
Robo1, Robo2, Robo3, Rock1, Rogdi, Rora, Rpa3, Rpain, Rpe, Rpf2, Rpgr, Rpgrip1, Rpgrip1l, Rpia, Rpl18, Rpl22, Rpl24, Rpl27, Rpl29, Rpl39, Rpl39l, Rpl7a, Rpl9-ps1, Rplp1, Rpn1,
Rpn2, Rprd2, Rprml, Rps15, Rps17, Rps2, Rps20, Rps23rg1, Rps26, Rps27l, Rps28, Rps6ka1, Rps6ka3, Rps6kb1, Rps6kb2, Rps6kl1, Rpsa, Rptor, Rragd, Rrbp1, Rreb1, Rrp12, Rrp15, Rrp1b, Rsbn1,
Rsbn1l, Rsf1, Rskr, Rsph1, Rsph10b, Rsph4a, Rspry1, Rsrc1, Rsrc2, Rtca, Rtf1, Rtkn2, Rtn1, Rtn2, Rttn, Rundc3a, Rundc3b, Runx1t1, Rusc2, Rusf1, Rwdd4a, Rxfp2, Rxra, Rxylt1, Ryk,
S100a9, S100z, S1pr1, Sack1e, Sacs, Safb, Safb2, Sall4, Samd5, Samd8, Samd9l, Samm50, Sap30bp, Sarm1, Sart3, Sat2, Satb1, Sbds, Sbf1, Sbno1, Sc5d, Scai, Scamp1, Scamp4, Scand1,
Scap, Scara5, Scarb1, Scd4, Scg2, Scgb2b26, Schip1, Scmh1, Scn3b, Scn8a, Scn9a, Scnn1g, Sco1, Sco2, Scp2, Scp2d1, Scube3, Sdc3, Sdf4, Sdha, Sdhaf3, Sdhc, Sdr9c7, Sds, Sec11c,
Sec14l3, Sec22a, Sec23ip, Sec24b, Sec24d, Sec31a, Sec31b, Sec61a1, Sec61b, Sec61g, Secisbp2, Sectm1b, Seh1l, Sel1l, Sel1l3, Selenof, Selenos, Selenot, Sema3b, Sema3c, Sema3f, Sema4c, Sema6d, Senp1, Senp6,
Senp7, Septin2, Septin4, Septin9, Sergef, Serhl, Serinc1, Serinc4, Serp1, Serpina3i, Serpinb13, Serpinb5, Serpinb6a, Serpinb8, Serpinb9c, Serpinb9d, Sertad1, Sertm1, Sesn1, Set, Setd2, Setd5, Setd6, Setdb2, Setx,
Sez6l2, Sf1, Sf3b3, Sf3b6, Sfi1, Sfmbt1, Sfmbt2, Sfpq, Sfswap, Sfxn4, Sfxn5, Sgce, Sgf29, Sgip1, Sgk1, Sgsm2, Sgta, Sh2b1, Sh3bgr, Sh3bp4, Sh3gl3, Sh3pxd2b, Sh3tc1, Shank2, Sharpin,
Shb, Shc1, Shc4, Shd, She, Shfl, Shisa3, Shisa4, Shkbp1, Shld1, Shmt2, Shoc2, Shox2, Shprh, Shroom3, Shtn1, Siah3, Sidt2, Siglec15, Siglece, Sigmar1, Sik3, Sinhcaf, Sipa1, Sirpd,
Sirt1, Sirt4, Sirt6, Siva1, Ska2, Skida1, Slamf6, Slc10a1, Slc10a6, Slc12a1, Slc12a5, Slc13a3, Slc14a2, Slc15a2, Slc15a3, Slc16a2, Slc16a3, Slc16a4, Slc17a5, Slc17a9, Slc1a2, Slc1a3, Slc22a15, Slc23a2, Slc24a3,
Slc24a4, Slc25a11, Slc25a12, Slc25a16, Slc25a23, Slc25a25, Slc25a29, Slc25a33, Slc25a4, Slc25a40, Slc25a46, Slc25a51, Slc25a53, Slc25a54, Slc27a2, Slc27a4, Slc28a2b, Slc28a3, Slc2a3, Slc2a5, Slc2a9, Slc30a2, Slc30a3, Slc30a7, Slc30a9,
Slc31a1, Slc31a2, Slc33a2, Slc34a2, Slc34a3, Slc35a1, Slc35d1, Slc35f5, Slc35f6, Slc37a2, Slc38a1, Slc38a2, Slc38a3, Slc38a4, Slc39a1, Slc39a10, Slc39a14, Slc39a6, Slc3a1, Slc40a1, Slc41a1, Slc44a4, Slc45a4, Slc46a3, Slc48a1,
Slc49a4, Slc4a1ap, Slc4a3, Slc4a4, Slc4a5, Slc52a2, Slc5a6, Slc5a8, Slc60a1, Slc66a2, Slc6a11, Slc6a13, Slc6a16, Slc6a20a, Slc6a4, Slc75a1, Slc7a1, Slc7a11, Slc7a2, Slc7a5, Slc7a7, Slc8a3, Slc9a1, Slc9a3, Slc9a4,
Slc9b1, Slco1a7, Slco1c1, Slco2b1, Slco3a1, Slco4a1, Slco4c1, Slco5a1, Slco6d1, Slfn1, Slfn9, Slit1, Slit2, Slk, Slmap, Sltm, Slu7, Slx1b, Slx4, Smad2, Smad4, Smad7, Smarcd2, Smarce1, Smc1a,
Smc2, Smc3, Smco2, Smco4, Smg5, Smg6, Smg7, Smg9, Smim1, Smim10l2a, Smim17, Smim23, Smim9, Smn1, Smo, Smoc2, Smpd1, Smpd4, Smpdl3b, Sms, Smyd4, Snai1, Snap23, Snap91, Snapc2,
Snapc3, Snapc4, Sncb, Sncg, Snhg16, Snrnp40, Snrnp48, Snrnp70, Snrpa, Snrpb, Snrpe, Snrpg, Snx1, Snx10, Snx15, Snx16, Snx17, Snx21, Snx25, Snx27, Snx3, Snx5, Snx6, Snx8, Snx9,
Soat1, Socs2, Socs3, Son, Sorbs1, Sorbs2, Sos1, Sos2, Sowahb, Sox13, Sox18, Sox5, Sox6, Sp140l2, Sp4, Spaca4, Spaca7b, Spag4, Spag6, Spag8, Spag9, Spam1, Spata1, Spata13, Spata20,
Spata21, Spata31d1a, Spata31d1d, Spata31d1e, Spata31e5, Spata6, Spata6l, Spata7, Spats2, Spcs2, Spdye4a, Spdye4c, Speer4c2, Spem1, Spg11, Spg7, Sphk2, Spic, Spice1, Spink10, Spink13, Spire1, Spire2, Spmip1, Spmip11,
Spmip6, Spmip7, Spns1, Spp1, Sppl2a, Sppl2b, Spr, Spred3, Spry4, Spryd3, Spsb1, Sptan1, Sptbn1, Sptlc2, Sptlc3, Spx, Sqstm1, Srbd1, Srd5a2, Srd5a3, Srebf1, Srfbp1, Srgap1, Srl, Srp72,
Srpra, Srrm1, Srrm2, Srrm3, Srrm4, Srsf1, Srsf10, Srsf11, Srsf3, Srsf4, Srsf6, Srsf9, Ssc4d, Ssh1, Ssmem1, Ssna1, Sspn, Sspo, Ssrp1, Ssu72, St18, St3gal3, St6gal2, St6galnac2, St6galnac3,
St6galnac6, Stac3, Stag3, Stap1, Star, Stard13, Stard3, Stard5, Stard6, Stard7, Stard9, Stat3, Stat5b, Stau1, Stau2, Stc2, Steap1, Steap2, Steap3, Stim2, Stk10, Stk11, Stk11ip, Stk25, Stk31,
Stk33, Stk35, Stk39, Stmn1, Stmn3, Stoml2, Stpg3, Stradb, Strip1, Strn4, Stum, Stx18, Stx3, Stx6, Stx7, Stxbp2, Stxbp5, Stxbp5l, Sucla2, Suco, Sugp1, Sulf1, Sult1c2, Sult1d1, Sult2b1,
Sult6b1, Sumo1, Sun1, Sun3, Suox, Supt16, Supt20, Supt5, Supt6, Supt7l, Surf6, Susd1, Susd4, Sv2a, Sv2c, Svop, Swt1, Syce1, Sycp2, Sycp2l, Syncrip, Syndig1, Syne2, Syne3, Syne4,
Syngr1, Syngr3, Syngr4, Synm, Synpo2l, Synpr, Sypl1, Syt10, Syt12, Syt16, Syt9, Taar2, Taar5, Taar9, Tab2, Tac2, Tacc1, Tacc2, Tacr2, Taf10, Taf6l, Taf9, Tafa4, Tafa5, Tagln2,
Tamm41, Tanc1, Tango2, Tank, Tapbp, Tardbp, Tars2, Tas2r40, Tatdn1, Tatdn2, Tax1bp1, Tbc1d1, Tbc1d12, Tbc1d13, Tbc1d14, Tbc1d19, Tbc1d24, Tbc1d7, Tbc1d8, Tbca, Tbccd1, Tbcd, Tbce, Tbl1xr1, Tbpl1,
Tbrg4, Tbx15, Tbx4, Tbxa2r, Tceal8, Tceanc2, Tcf24, Tcf25, Tcf3, Tcf4, Tcf7l2, Tchp, Tcirg1, Tcl1b5, Tcp11, Tcp11l1, Tcp11l2, Tcp11x2, Tcta, Tcte2, Tdg, Tdp1, Tdp2, Tdpoz2, Tdpoz8,
Tdrd5, Tdrp, Tead2, Tec, Tecpr1, Tecta, Tectb, Tedc2, Tekt2, Tenm4, Tent4b, Tent5c, Tepsin, Terf2, Tesc, Tesk1, Tesk2, Tesmin, Tet2, Tet3, Tex10, Tex14, Tex15, Tex261, Tex264,
Tex54, Tfam, Tfap2b, Tfap2d, Tfdp2, Tfeb, Tfip11, Tfpi, Tfr2, Tfrc, Tgfb3, Tgfbi, Tgif1, Tgif2, Tgm3, Tgoln1, Tgtp1, Tgtp2, Th, Thada, Thbs1, Thbs3, Them7, Thg1l, Thoc1,
Thoc6, Thop1, Thrap3, Thrsp, Thsd1, Thumpd3, Thyn1, Tiam1, Tiam2, Tie1, Tigit, Timeless, Timm23, Timm44, Timm50, Timm9, Tiprl, Tk1, Tktl2, Tlcd2, Tlk2, Tln1, Tlr3, Tlr6, Tm2d1,
Tm2d3, Tm4sf20, Tm6sf2, Tm7sf2, Tm7sf3, Tm9sf1, Tma7, Tmcc1, Tmcc2, Tmcc3, Tmco1, Tmed1, Tmed2, Tmed3, Tmed9, Tmeff2, Tmem106c, Tmem108, Tmem11, Tmem116, Tmem120a, Tmem120b, Tmem121, Tmem121b, Tmem125,
Tmem126a, Tmem129, Tmem132d, Tmem135, Tmem139, Tmem140, Tmem143, Tmem156, Tmem161b, Tmem163, Tmem165, Tmem175, Tmem178b, Tmem179b, Tmem185b, Tmem190, Tmem196, Tmem209, Tmem212, Tmem214, Tmem216, Tmem219, Tmem221, Tmem225, Tmem230,
Tmem233, Tmem242, Tmem260, Tmem37, Tmem38b, Tmem39a, Tmem42, Tmem45a, Tmem50a, Tmem53, Tmem59, Tmem63a, Tmem91, Tmem97, Tmf1, Tmie, Tmod2, Tmod3, Tmod4, Tmprss5, Tmprss7, Tmsb4x, Tmtc4, Tmx1, Tnfaip2,
Tnfaip8, Tnfaip8l2, Tnfrsf23, Tnfsf12, Tnfsfm13, Tnip1, Tnk2, Tnks2, Tnnc1, Tnni1, Tnnt1, Tnnt3, Tnpo1, Tnrc6c, Tns1, Tns3, Togaram2, Tollip, Tom1, Tom1l2, Tomm34, Tomm70a, Top2a, Top2b, Top3b,
Top6bl, Topbp1, Tor1aip1, Tor1aip2, Tor1b, Tor3a, Tox, Tox3, Tpd52, Tph2, Tpk1, Tpm1, Tpo, Tppp3, Tpr, Tpra1, Tprn, Tpsg1, Tra2b, Trabd, Tradd, Traf3, Traf3ip2, Traf3ip3, Traf7,
Trafd1, Traj2, Traj4, Trak2, Tram1, Trap1a, Trappc11, Trappc2b, Trappc4, Trav8d-1, Trbc1, Trbj1-6, Trbj1-7, Trbj2-7, Trbv19, Trdmt1, Trdv2-2, Trf, Trgc4, Triap1, Trim10, Trim14, Trim17, Trim2, Trim26,
Trim37, Trim41, Trim43c, Trim47, Trim59, Trim6, Trim68, Trim69, Trim9, Trip11, Trmo, Trmt10a, Trmt2a, Trmt6, Trmu, Trnau1ap, Trnp1, Trp53i11, Trp53inp1, Trpc4, Trpc4ap, Trpm3, Trpm5, Trpm7, Trpv2,
Trrap, Trub2, Tsacc, Tsc1, Tsc2, Tsc22d2, Tsen15, Tsen54, Tsfm, Tshz2, Tsn, Tspan1, Tspan12, Tspan13, Tspan17, Tspan32, Tspan5, Tspan9, Tspo, Tspoap1, Tspyl3, Tsr2, Tssc4, Tssk6, Tstd2,
Ttbk2, Ttc14, Ttc17, Ttc21b, Ttc23, Ttc24, Ttc28, Ttc3, Ttc33, Ttc39c, Ttc5, Ttc7b, Ttf2, Tti2, Ttk, Ttll10, Ttll11, Ttll13, Ttll6, Ttll8, Ttn, Tubd1, Tubgcp3, Tulp1, Tulp2,
Tut4, Twist1, Txk, Txlng, Txn1, Txndc2, Tyro3, Tyw1, Tyw5, U2af1l4, U2af2, U2surp, Uap1, Uap1l1, Uba1, Uba2, Uba3, Uba5, Uba52, Uba7, Ubac1, Ubald1, Ubap2, Ubap2l, Ubb,
Ube2d1, Ube2d2a, Ube2d3, Ube2e3, Ube2i, Ube2k, Ube2l3, Ube2q1, Ube2r2, Ube3a, Ube3d, Ubfd1, Ubl4a, Ubl5, Ublcp1, Ubn2, Ubqln2, Ubqln4, Ubr1, Ubr3, Ubr4, Ubxn2a, Ubxn2b, Ubxn4, Ubxn8,
Uchl3, Uck1, Ufm1, Ufsp1, Ugcg, Ugdh, Uggt1, Ugp2, Ugt1a6a, Ugt1a6b, Uhrf1, Ulk1, Umps, Unc119b, Unc13a, Unc45a, Unc5b, Unc5d, Unc79, Unk, Upf1, Upf3b, Upk3bl, Upp1, Upp2,
Uqcc2, Uqcc4, Uqcrc1, Uqcrfs1, Urb1, Uroc1, Usb1, Use1, Usf1, Ush1c, Uso1, Usp11, Usp14, Usp15, Usp16, Usp19, Usp2, Usp24, Usp30, Usp34, Usp35, Usp4, Usp42, Usp45, Usp48,
Usp49, Usp5, Usp54, Usp8, Usp9x, Uspl1, Utp11, Utp15, Utp18, Utp25, Utp3, Vamp1, Vamp2, Vamp4, Vamp9, Vangl1, Vars1, Vars2, Vash1, Vat1l, Vav1, Vax2, Vcf2, Vcp, Vdac2,
Vgll1, Vhl, Vkorc1l1, Vma12, Vma21, Vma22, Vmn1r175, Vmn1r193, Vmn1r231, Vmn1r40, Vmn1r86, Vmn1r87, Vmn2r104, Vmn2r105, Vmn2r2, Vpreb1a, Vpreb3, Vps13d, Vps16, Vps35l, Vps36, Vps37a, Vps37c, Vps37d, Vps45,
Vps4b, Vps50, Vps51, Vps52, Vps53, Vps54, Vps8, Vps9d1, Vrk2, Vrtn, Vsig10, Vsx1, Vti1b, Vtn, Vwa1, Vwa3a, Vwa3b, Vwa5a, Vwa5b2, Vwc2, Vwc2l, Wac, Wapl, Wars1, Wasf1,
Wbp11, Wbp4, Wdfy1, Wdfy3, Wdr13, Wdr17, Wdr25, Wdr36, Wdr37, Wdr4, Wdr44, Wdr47, Wdr48, Wdr62, Wdr72, Wdr73, Wdr74, Wdr75, Wdr77, Wdr81, Wdr82, Wdr90, Wdr95, Wdsub1, Wfdc15a,
Wfdc18, Wfdc3, Whrn, Wls, Wnk1, Wnt3a, Wnt5a, Wnt6, Wnt7b, Wrap53, Wsb2, Wscd1, Wwc1, Xkr6, Xkr8, Xndc1, Xntrpc, Xpa, Xpnpep1, Xpo4, Xpo6, Xpr1, Xrcc2, Xrcc6, Xrn1,
Xrn2, Xrra1, Xxylt1, Xylt2, Yae1d1, Yap1, Yars1, Ybx3, Yeats4, Yes1, Yipf1, Yipf3, Yipf5, Yjefn3, Ykt6, Yme1l1, Ypel5, Ythdc1, Ythdf1, Ythdf3, Ywhah, Yy1, Yy2, Zan, Zap70,
Zbed3, Zbed4, Zbtb11, Zbtb14, Zbtb20, Zbtb21, Zbtb35, Zbtb37, Zbtb38, Zbtb4, Zbtb7b, Zbtb8b, Zc2hc1c, Zc3h10, Zc3h18, Zc3h4, Zc3h7a, Zc3hav1, Zc3hc1, Zcchc17, Zcchc18, Zcchc2, Zcchc24, Zcchc7, Zcchc8,
Zcchc9, Zdhhc18, Zdhhc4, Zdhhc7, Zeb2, Zfand2a, Zfhx2, Zfhx3, Zfhx4, Zfp1005, Zfp1008, Zfp106, Zfp111, Zfp112, Zfp114, Zfp146, Zfp157, Zfp182, Zfp185, Zfp213, Zfp217, Zfp229, Zfp236, Zfp26, Zfp263,
Zfp27, Zfp275, Zfp276, Zfp286, Zfp292, Zfp318, Zfp319, Zfp329, Zfp346, Zfp354a, Zfp358, Zfp36l2, Zfp384, Zfp385b, Zfp385c, Zfp40, Zfp414, Zfp420, Zfp422, Zfp423, Zfp426, Zfp445, Zfp451, Zfp457, Zfp462,
Zfp488, Zfp512b, Zfp516, Zfp526, Zfp54, Zfp553, Zfp566, Zfp583, Zfp592, Zfp607b, Zfp61, Zfp616, Zfp617, Zfp62, Zfp623, Zfp637, Zfp638, Zfp639, Zfp646, Zfp663, Zfp664, Zfp667, Zfp668, Zfp683, Zfp704,
Zfp708, Zfp735, Zfp74, Zfp746, Zfp748, Zfp759, Zfp764l1, Zfp770, Zfp781a, Zfp784, Zfp788, Zfp811, Zfp82, Zfp820, Zfp850, Zfp853, Zfp866, Zfp868, Zfp870, Zfp871, Zfp872, Zfp874b, Zfp882, Zfp940, Zfp947,
Zfp948, Zfp951, Zfp952, Zfp958, Zfp960, Zfp961, Zfp981, Zfp985, Zfp989, Zfp995, Zfpl1, Zfr, Zfyve19, Zfyve21, Zfyve27, Zfyve28, Zfyve9, Zgpat, Zhx2, Zic3, Zkscan1, Zkscan2, Zkscan5, Zmym1, Zmynd10,
Zmynd11, Zmynd12, Znfx1, Znhit6, Znrf1, Zpld1, Zpld2, Zpr1, Zranb2, Zscan12, Zscan2, Zscan5b, Zup1, Zw10, Zwilch, Zzef1
